PRKACB (protein kinase cAMP-activated catalytic subunit beta)
Homo sapiens, KEA3, HIPPIE library

Content: binding partners from HIPPIE

Interacting proteins (174):
ACACA, ACTR2, ACTR3, ACVR1B, ADCY1, ADCY2, ADCY5, ADCY7, AKAP1, AKAP11, AKAP14, AKAP5, AKAP7, AKAP9, AP2M1, APPBP2, ARF1, ARFGAP1, ARPC1B, ARPC2, ARPC4, ATAD3A, ATP5F1C, ATXN2L, BAG2,
BMP1, C1QBP, CAD, CALU, CAVIN1, CBFB, CCNL2, CCT2, CCT3, CCT4, CCT5, CCT6A, CCT7, CCT8, CDC37, CDK5, CDK5RAP2, CEP43, CSNK2A1, CSTPP1, DCAF7, DCD, DCLRE1C, DFFB, DNA2,
DNAJA1, DYNLL1, DYRK1A, ETFB, FAU, FBXO7, FKBP5, FLNA, GFAP, GJA1, GLI2, GPKOW, GPR161, GRIA1, GSK3B, H1-2, H2BC9, HNRNPL, HRNR, HSP90AA1, HSP90AB1, HSP90B1, HSPA2, HSPA5, HSPA8,
HSPA9, IGF1R, IRS4, ITPR1, KIFAP3, KIFBP, KLHL28, LIPE, MAP7D1, MAPK3, MAPRE1, MAVS, MLF1, MRPS15, NALCN, NAPG, NEFH, NGFR, NPAS1, NTRK1, OXSR1, PDE4DIP, PER1, PFDN1, PGAM5,
PICALM, PITX2, PKIA, PKIB, PKIG, PKP2, PLN, POLRMT, PRKACA, PRKACB, PRKACG, PRKAR1A, PRKAR1B, PRKAR2A, PRKCG, PRKDC, PTN, RABGGTB, RAPGEF5, RCAN1, RCN2, RPE, RPL13, RPL17, RPL19,
RPL21, RPL22, RPL23, RPL23A, RPL24, RPL27A, RPL28, RPL35, RPL36A, RPL38, RPL4, RPS11, RPS13, RPS14, RPS15, RPS16, RPS19, RPS2, RPS23, RPS24, RPS26, RPS27, RPS27L, RPS29, RPS3,
RPS4X, RPS6, RYR2, SLC25A3, SLC25A5, SPP1, SULT1A1, SULT1A2, SUMO1, TALDO1, TCP1, TP53RK, TPRKB, TRAF3, TRAF6, TRAP1, TRIM25, TUBA1C, TUBB4B, VAPA, VAPB, VIM, XPO1, YWHAG
